Transcription factor: ZNF335 (zinc finger protein 335)
Organism: Homo sapiens
Source: TFLink, small- and large-scale evidence (part 1 of 2)

Targets (6166):
LIN52, BIN1, SMIM5, BMPER, TOR1AIP1, MLST8, CORO6, ATP2B4, SLC39A4, PCGF1, FNIP2, ZBED5, PITPNM1, HMGA1, CDC25B, SND1, TSNAX-DISC1, SPC24, LEMD1, ZBTB38, ZNF783, FOXJ3, CLCC1, PRXL2B, MASP2,
ZNF852, SLC26A11, SRPRB, CRACD, RPL7, KDELR2, ZNF397, CTNNA1, GSR, NELFB, BACE2, APPBP2, CYSRT1, TTLL13, SRM, VBP1, NRXN3, DMXL1, ACADVL, MRPL18, MFSD12, RABGAP1, TYMS, SQOR, MAPK8,
PPP2R3B, CACNB2, NAA25, MTMR9, NXT1, ELMO2, CAMTA1, MOCS1, TRIM3, RNF167, CEP78, CRYZL1, WDR82, CCT3, TUBB2A, TET2, PEX10, CDCA3, NETO2, NSMCE3, PAWR, RETREG2, C1orf50, ZNF471, PRRT4,
POC1A, FEM1C, COQ8B, ADORA2B, HTT, HNRNPA0, CEP104, SP9, NIPAL4, WEE1, PIGS, NPR3, SF3B3, TSEN34, EXTL3, RAB6B, ING2, MAF1, MANBA, PPFIA1, GSK3B, QPCT, EIF2S3, CCDC88C, SCNN1A,
GDF6, MED12L, MRPS30, MOB3A, RPL13A, PRSS27, ATPAF2, TBC1D2B, FBXO41, OPRK1, NBR1, CHTF8, SUGP1, TBX2, VASH2, POLQ, PACSIN3, PRPF8, RAB3C, PFDN4, METTL16, MARCHF3, CIB1, PPCDC, PDE3A,
MACF1, PPM1K, ARL11, HSPA14, ACOX3, RPL27A, DENND1B, ZNF345, MED13, PDIK1L, RAB13, OLFML2A, ROM1, RHOBTB1, HINFP, TMED4, PES1, UTP25, ZBTB21, COPZ1, CHM, ISG20L2, MED11, KCTD11, SETD1A,
ITIH5, CPEB4, PRDM4, ACSF3, COL16A1, EGR3, TMEM87A, GPHRA, MYO6, PLEKHG1, EVA1B, PHF1, ZNF319, NOLC1, CNOT12, MEX3D, RPS23, RAPGEF4, BAX, THAP7, SLC7A6, FILIP1L, TMCC2, GGN, DISC1,
PRIM1, SYNJ1, TTPA, VAMP8, TNIP3, P2RX5, SBNO2, ARGLU1, DYRK2, PAQR3, CUX1, ABCC12, ZNF284, LIF, UBLCP1, ZNF713, FAM222B, KLC2, CEP72, SEC24B, TBP, STX1A, HEY1, GATD1, CCDC91,
UPF1, ASB1, ARID5A, SNX25, SLC38A4, ENGASE, ZNF709, HCN3, ZNF100, NTN4, SYNPO, AHSA1, TMX3, RRP1, NPTX1, GLT8D2, ALDH6A1, CAMSAP1, PROM1, RNF32, RAB29, CNTLN, PKIA, NEDD4, SFSWAP,
PBX2, ZNF343, KCNG1, GGA3, ZNF540, ST8SIA5, HK2, SLC16A1, HNRNPF, PPID, DCLRE1A, SEPTIN3, HNRNPA2B1, SCN1B, TBC1D17, ZNF608, DNAJC3, COX6B1, SKP2, DDX19B, NIPA2, ESPL1, TBC1D14, ZFX, NOM1,
TTC28, MRPS27, TSHZ3, TRIP6, GTF2E1, TUBG2, PAFAH1B1, NIBAN3, FGFR1, DNAJC8, HNRNPAB, IRF2BPL, TBK1, EHBP1, EEF1AKMT1, PDE7A, CDH2, MME, TRMT10A, ZNF184, CEP63, PFAS, TMEM94, PSMC3, CDKL1,
NRARP, YARS2, BBC3, EXOC3, ERF, NCAPH, MTNAP1, VPS36, NUP54, CYP24A1, GPAT4, DDOST, KLHL11, DCUN1D4, TMEM150A, SANBR, FARP1, PSMD6, ITK, LTBP3, ST6GALNAC4, LIPA, IGF2BP3, RAB11FIP2, HYAL3,
ANAPC13, VOPP1, KRAS, FBRS, GARNL3, TTC8, PCMTD2, SMAD4, SOX21, ZNF513, PNPLA2, ARHGAP31, KRCC1, SEPTIN2, SEC24C, PTPRK, SCAMP1, C21orf91, UNK, INHA, CERS4, NGRN, FYCO1, EIF4G1, SRRM1,
SLF2, KCTD10, UFL1, SHOC2, SULT1A1, HACD2, ZC3HC1, SLC6A12, C1orf52, GGA2, JMJD6, AMER3, PRAF2, PHF20, RBM27, TMEM256, PCGF3, ZNF470, ZNF789, ATP5PB, ACTR10, TXLNG, PKMYT1, SCN8A, IRF1,
FOXN3, CRCP, COX5B, GPLD1, HSPA1B, RBBP5, NOAZFP, TOE1, FAABTP, GINS3, KLHL7, RASSF8, GART, GCA, UCP2, PPP3R1, HACD1, CEP250, LYNX1, TRAJ61, FZD8, NECTIN3, PROSER1, NRG2, RC3H2,
UBAC1, PTPN1, SMAD7, KNDC1, TPST2, TCTN1, HARBI1, DHX30, HTD2, NR1D2, KLHL22, MARCHF7, MBOAT1, LIMD1, CRYZ, MRPL54, CPSF1, DOP1A, ARHGEF28, STMN1, EMC10, TUFM, ZCCHC7, ZNF613, ARRDC2,
CRYM, ZCWPW2, FZD5, RETREG1, ZNF30, MKNK2, ZNF862, SUB1, PLPP7, PBXIP1, ATXN7, KDM8, TESK1, HSBP1, EEF1AKMT2, CRTC3, SLC25A40, NUDT18, SYT2, DROSHA, DOK1, ICA1L, BCR, B3GLCT, BICRAL,
PAGR1, PLCXD2, CHRNA5, KMT5A, BUD31, CENPT, ARMC10, GPR157, CEP43, KIF14, UPF2, PXN, TNFRSF13C, METAP2, CIAO3, GUCY1A2, RWDD2B, ZNF511-PRAP1, ANKRD13A, KSR2, BANP, ZSCAN5A, IGFBP2, DDX51, A4GALT,
BROX, EPB41, H2AC6, PMM1, MOSPD2, SPECC1L, EPPK1, ZNF85, DUS3L, SPRED1, POM121, HOXA9, SLC35E3, MRPL24, NXN, GAB2, ARHGEF37, PSME4, DCXR, NTSR1, STAG2, XKR4, UBE2A, GAS2L3, MTRFR,
ZNF557, DOT1L, IMMT, LAMB3, CC2D1A, TMEM191C, VAMP4, DLG5, FRS3, DAGLB, NCAPD3, PLEKHG5, CPD, STRBP, IL13RA1, CNTFR, PTMS, LPCAT1, PROX1, ABHD14B, CIBAR1, RIPOR2, DCAKD, SCAF11, STX2,
CCDC40, PITPNC1, LGR5, RPUSD1, NUTM1, SEPTIN9, MRPL42, LIMK1, RIT1, DNM3, PCID2, STUB1, SMARCA2, LTO1, NLRP12, CCDC8, LTA4H, FAM78B, GNPDA1, ROR1, RPS19, G0S2, CARM1, MMS22L, PIGW,
RFC1, MADD, DLGAP2, DMRTA2, TRAF6, GRIN2C, INTS9, ATP11C, S100A2, GABRB2, SCAP, MAFK, DLG3, NME2, HEXA, PELI1, TCF19, EMILIN3, GFER, POLR2C, PRPSAP1, NIPSNAP2, TSPAN9, BPTF, TMEM54,
TMEM161B, SARNP, NAT16, CSRP2, FBXL12, NNT, AIFM2, SDCBP, TNK2, PRRC2A, LYRM2, ACOT9, RPS6KA5, PPFIA3, TRPC4, C11orf68, TMEM131, NT5DC3, FGFRL1, IL4I1, DDHD2, CALB2, FBXO15, LDLRAP1, ZNF580,
ADAMTSL5, CDC42EP4, SUDS3, HDGF, NEURL4, MLH1, RIMS1, NSUN2, FANCB, HBQ1, ABHD10, RP9, CASP9, SPTSSA, RNASE4, TRAPPC9, MFN2, JPT1, EGFLAM, PRICKLE4, WDR87, SLTM, MYO1D, EML3, FAHD1,
PDAP1, RTL10, LZTR1, DAZAP1, IDUA, MRPL36, DENND4C, SLC25A51, TNFRSF12A, FNBP1, ZC3H15, STPG1, WNT9B, DDAH2, ETV4, DEXI, PIK3R2, CCDC22, ZFAND2A, TMEM134, ARHGEF5, TTC7A, LOX, NKX1-2, TCF25,
PIERCE1, NBN, PSMC3IP, METTL21A, ANTXR1, SLC2A1, CNTNAP2, LMF1, STK25, PDCD6, FOXF2, SYVN1, TMEM37, COBLL1, INTS11, RANBP6, RTKN, SPIN1, EEF1AKMT4, ATP5F1A, MED12, BCL7B, NR4A1, CNBD2, SUN1,
TMEM33, TTLL9, WTAP, SF3B5, GPR137, PUSL1, SOS1, FZR1, PPP2R3C, ZNF66, AKAP13, ZNF554, ZNF326, SVIL, RAD21, IER5, HSPH1, SCD, PPOX, FCRLA, ATP2B2, MRM3, TAF15, C3orf38, TBXAS1,
SLC38A3, IDE, DNAL4, RAD54L2, SLC43A1, PNMA2, PPA2, SRRM5, GDNF, POU2AF3, ZNF837, CD72, TMEM98, RARA, TIMP2, FAM193B, CCN2, SUCLA2, USP21, RPP21, SMIM13, RCOR3, IFFO2, ARV1, E2F6,
SRI, MRPL40, SDS, MRPL53, SMYD4, FOXD3, HERC3, EPB41L3, DNAJC11, GK5, EIF2B5, ASRGL1, DLG4, GATA4, NSDHL, SMCR8, C6orf136, HPCAL4, ARL8A, ASB3, SEC61A1, LDAF1, HTATSF1, GALNT1, SEMA4F,
TRPS1, PDE4D, SCAMP5, CAVIN1, MEGF9, THOC7, TMED10, TCEANC2, SOS2, TRAV12-2, ATG14, MYO5C, PRMT1, CCDC146, SLC35F3, TMEM39B, CXCL1, NDUFAF1, WDR93, PRTN3, MAFF, ASB7, CDC34, FAM187A, PCNX4,
SLC1A3, RNF103, RNF5, TSN, RTL8B, ATP5F1D, TMEM121, MICAL1, AKAP17A, MYO3A, POLR1G, CATSPERG, MRPS6, JCAD, MARK1, ACLY, MEN1, ITGA1, SIK3, PTS, HAGHL, TOP1MT, CHRNB1, DBN1, VWA5B2,
BRWD1, BOD1L1, FOSL2, ZNF3, SSBP2, DISP2, PHACTR4, ZNF786, PRELID3A, NUDT14, BECN1, EIF4H, MRPS18C, CLHC1, ENSA, ZFPM2, PRDM8, TMEM200C, ARF4, SLIT2, TRIM39, OVOL2, DPP9, ZDHHC24, ATP6AP1L,
TARS3, MMP24, ACAA2, INTU, BZW1, EHMT1, WDR13, TPRN, ZNF586, ANKRD29, RPS6KA1, WHAMM, HS2ST1, USP18, STK17B, MAPRE3, SAMD10, SON, RIMKLA, NDNF, TSLP, PSMD12, EEF1B2, WDR74, PSMD7,
CLK3, MAP1LC3B, GSK3A, PIGX, PTRHD1, TMUB2, THNSL1, RAD54L, FBXO34, RUNX2, CRY2, POLR2D, VASP, FZD9, ZHX1, ELF2, SKA2, AKTIP, PSORS1C1, STK10, NELFCD, TMEM11, FAM32A, EPHB2, POFUT3,
SETD5, PDS5B, RFNG, E2F2, SMURF1, GCH1, SUCLG1, KDM4C, GMNN, HMCN1, PPP6R3, MPPE1, EVA1A, PRXL2A, ADRA2B, NECAP2, RBP7, PTBP3, ELMOD1, CLBA1, ZNF277, ZNF286A, MRPL9, LRRC45, SLC2A4RG,
IQUB, PIGZ, HMGA2, TCF7L2, FUZ, DHX33, DHRS13, ARHGEF16, NAA38, PKP4, INTS8, CPOX, NUP107, GLI3, FBXO21, ABTB2, TOLLIP, U2AF2, ATE1, TMA7, AFG3L2, SLC30A1, DCLK1, GFY, SPACA9,
EDA, LRRC71, ARL5A, SPACA6, ATRIP, ADNP2, VAMP7, ZNF648, KPNA3, TACC2, POLI, ADGRE3, DYNC2I2, KATNAL1, CHRNA3, KCNB1, GPANK1, ANK1, RIMS3, CCDC12, TNPO2, MAP6, SPCS1, MICOS10, CPSF7,
COASY, CSNK1G3, LAIR1, TOP3A, PTPRU, GPRC5C, EP300, NHLRC3, ZNF10, SLC35F6, MMP15, HDAC9, STXBP5, SEMA6A, MTX1, RANBP3, KIAA0232, GPR137C, PREB, DFFB, RELCH, LBX1, ATAD1, FBXW8, PLXNC1,
ZKSCAN3, ZNF638, MOV10, KLHL18, GABPA, GPBP1L1, LACTB2, HYKK, GPALPP1, SLC25A14, CAMK2B, NR2C2AP, PDZD8, LUC7L2, SPRYD7, CCDC93, CYFIP1, DDX3X, NME6, GZF1, SEC14L5, BRMS1L, GTF2E2, WDR44, PCYT1A,
UBR7, SCYL3, SUZ12, GPN3, ZNF598, TMEM43, ADCK1, HNRNPUL2, NICN1, NDRG1, CUEDC1, KCNQ3, ASB6, TTC9, CRYL1, ZSCAN26, KRIT1, ARRB2, MPHOSPH6, MYH14, RPL30, RASAL2, ODR4, NEIL1, FARS2,
SPRTN, SYNGR3, NOVA1, ANK3, SLC2A8, SELENOW, PRPF38B, NBEAL2, DGCR2, SLC35B1, ZC3HAV1, SS18L2, SZRD1, AP2A1, EEPD1, HSF2, EYA3, ACTN1, AK1, RNH1, CIC, KIF1B, MIS12, ZDHHC9, TXLNB,
GJB2, FRMD4B, BMP6, MTNR1A, RPS29, ASPSCR1, HSD11B1L, CHST14, QPCTL, FAM168B, ANKMY1, MRPL34, PLEKHA3, ANKRD44, MAP1A, OLFM2, THOC6, LARP4B, SPEN, RFT1, STT3A, FLNA, FOXC1, OAT, ZCWPW1,
RPS2, CHTF18, FAM204A, UBE2Z, MMP2, ZNF526, CZIB, PLPP2, CHAF1B, CPED1, FASTK, RBM4B, PCNX2, ANKRD31, OPTN, CEPT1, MINDY1, RIPOR1, HIPK2, PITPNB, REST, ZNF32, THOC3, ARFIP1, ALDH4A1,
TROAP, ATRNL1, RDH10, TMEM167A, ANKRD28, RANBP2, IER5L, AFAP1, WDR7, NAAA, DEGS1, DNAJC28, ZNF33A, DCUN1D1, APOBEC3F, POLR3F, CDK7, ARHGAP5, TMEM229A, PTH1R, MPP3, CPTP, ATF3, H2AC20, MAPK14,
TLCD3B, SLC39A7, MYL3, AZIN1, RNF141, DNAJC25-GNG10, MTFP1, MET, SPATS2, ST6GAL2, C19orf53, SUGP2, SAMTOR, SRRD, TMEM138, CLN8, NAA10, MYB, PDE8A, VPS26B, IQCK, ZNF331, ANGEL2, C22orf39, RAET1E,
PARP2, CREM, TTBK1, IK, TRIM37, OSCP1, ZNF140, C22orf31, PIANP, NUAK2, PHTF1, LYPD5, PIGT, KCNJ11, PITPNA, CRTAC1, MRTFA, AP3S2, ADCK2, NEK6, ZNF37A, DNAAF10, NTF4, CYP46A1, TAC1,
MAP2K5, SURF2, SEPTIN1, CLUL1, ARPP19, ARHGEF7, AVPR1B, SHROOM1, SLC33A2, B4GALT5, FAM53C, CERS2, BDNF, NFU1, MGST3, ZNF511, ADCY6, KSR1, TPP2, NCK2, SMAP1, MOBP, DGCR8, RGS16, PI4K2A,
ST20, CTXN1, SNCAIP, SART3, MYOF, CNTN1, EXOSC3, RBAK, LINGO1, ZNF335, ZNF358, SLC2A4, CSRP1, UNC5B, VSIG1, MBD2, NDRG2, TNFAIP3, CRBN, REEP3, TMEM65, TRIM47, GGT1, LACTB, NDC1,
RFC4, QSOX1, ATF2, TM9SF4, NAE1, LRRTM4, EEF1E1-BLOC1S5, CREB1, SMC2, WWC2, POU6F2, HMBOX1, ANO7, CRLF1, FAM171A2, PRKRA, GRK5, SLC12A5, BTBD3, YTHDF1, TERF2IP, ARHGEF19, E2F7, PLA2G4E, ANKDD1A,
GSKIP, SHANK1, AP2M1, SYCE1L, ZNF668, NAA60, NRF1, RBMX, ANXA2, ZNF41, KDM5B, NR1D1, RNPEP, PDX1, PSMG3, KIFAP3, FNTA, SOD1, PPP1R12A, LAGE3, CAT, PLEKHM1, PTAR1, HGS, PDHX,
ANKS3, DNM1, SLC25A39, THAP10, SAP30L, HOXB5, TRERF1, PHLPP2, IPO8, EIF2AK2, ITPK1, IFRD1, PRKAB2, UBE3B, TTF2, FMNL2, SEPTIN5, ZC3H14, TMEM163, AUH, LRRC27, CTSO, PTGES3L, GPRASP3, MAST3,
NSUN4, AP4M1, ZMAT2, ATP1A3, ITGA8, RABEP1, EXOC4, KCNK3, PHF11, MCC, NFKBID, SLC66A1, BMF, TRAF3IP2, TTC24, ZNF394, ATF5, PRDM10, MAP3K15, CCN5, PDCL3, SOX12, KNOP1, FBXL4, C14orf132,
ZNF260, LMO7, SLC13A3, TNKS2, PEA15, TMEM229B, RHOG, JTB, NAT14, C1QL3, ISLR2, BCL2L11, PPP6R1, USP44, SUV39H1, HAT1, STIM2, WDR12, UBE2V1, CENPA, DCDC2, TIMM8A, WHRN, ESS2, ANKRD40,
ZKSCAN8, ZBTB34, CFAP184, KIN, MFAP1, BCKDK, FDFT1, BCAR3, CDC42EP3, CLSTN1, ZNF619, ZEB1, ECE1, ATXN7L3, CEP76, LY6G6D, FAM89A, MRPL14, SPAG17, ABRAXAS2, JADE2, FOXO1, DAAM1, MBNL1, SIRAL2,
SOX18, ATP8B2, LUC7L, HYOU1, FOXK2, TOMM22, ABTB3, HDAC2, ANAPC15, GNB1L, HAS3, RAB11B, PRDM15, TUBA1C, NR2C2, KDM2B, ACBD5, SIX2, STK3, ABCC10, PROKR1, PPP2R5D, GFI1, CORO1A, NOTCH1,
NDUFB8, TFAP2A, DGKQ, CUL1, MRPL4, NUDCD1, AP1G2, IMMP2L, ZNF768, PLEC, YWHAZ, TAP2, SMARCAD1, CKB, IDS, ENKUR, DENND2A, ZNF274, HECTD1, CABLES1, TTC9C, CD81, ARFGEF1, TMEM123, BCAP29,
GRB10, RPL18A, PLAA, COPS4, OTUD5, LRP1, CNOT3, RNMT, PTPN5, CCN1, PDCD10, ARNT, DGAT1, TAF11, RPS10, AHCY, B3GALT4, ARID4A, HMGN4, ZBTB44, ELOA, EN2, COMMD6, ATG5, CPLX2,
MRPL33, INTS2, RND3, ICE1, NUBP1, DOCK1, WRAP73, OTUD1, MYO9A, HLF, SNRNP70, L3MBTL1, DCAF15, ARAP1, VPS37C, RLIG1, MYO18A, ABCF1, FANK1, PTPN14, CHST4, NFE2L2, L3MBTL4, XKR9, CHRM3,
ANKRD12, RBFOX2, SH3BGRL2, S1PR1, RPL28, CYFIP2, SRPK2, MFAP3, BEND4, MCM4, KDSR, MIMS2, EIF6, SLC43A2, MISFA, GRK6, EEF2KMT, USP22, SCRT1, CNIH4, CSNK2A1, ZNF516, DGKE, TM2D2, REEP2,
NAIF1, TC2N, APOC1, TRIP4, ZNF850, GNAI2, LRRC75B, RCL1, IGFBP3, FUT1, KCTD7, THTPA, MYBL1, HINT2, TMEM221, RNF208, RECQL, IZUMO1, PLEKHH1, SIPA1L3, POLR2H, KCNIP2, EPHX1, TMEM167B, COXFA4L3,
P4HTM, TRIM35, TMEM59L, MAEL, CDR2L, PIAS2, ZMYND19, MCUR1, TRIR, C1orf174, TRAPPC14, TP53TG5, IREB2, ERP29, MRPS2, VAT1, MCF2L, UBE4B, PDZD2, CDK5RAP2, RNF123, DDN, F2RL2, METTL26, ZNF747,
RANGRF, CCDC90B, TENT5B, CHCT1, HUNK, SEMA6C, SEC24D, AP3M2, RUNX3, TENT2, SLC2A13, ZBTB26, TLE4, TUB, TCEAL1, MKI67, KCNK13, NUDCD2, COQ9, CCNG2, TBCA, KCNH2, TEX22, HOOK2, SGTA,
DMRTA1, COTL1, MCRS1, TRIM27, PCSK2, INTS6, ISL1, CBX8, TZMP1, GNAZ, KCNAB2, CORO2A, RSPO3, GON7, PDE1B, GFRA1, AK6, RIMS4, MMP11, RIMKLB, PPP1R13L, NDUFV2, TGFB1I1, NOP58, NOS1AP,
CHMP5, HTATIP2, DPYSL5, MOSPD1, ZNF17, KANK1, B3GALT5, PDXP, STOM, ZNF248, DUSP10, DEDD, NDST1, ATF6B, USH1G, TP53, SPOCK1, EGFL7, OSBP2, SPIN2B, TRIM24, COG2, RHOT1, CHMP3, OLIG1,
HMMR, NME3, LRRC9, HNRNPUL1, EEF1AKMT4-ECE2, TRIQK, SDHAF2, GOLPH3, COX5A, LRIG2, GOSR2, GNL1, SLC25A46, CCNE1, C18orf21, SLC39A8, PRDM11, ST7, C8orf33, ZNF562, HOXC4, NCS1, PPP2R5C, ZSCAN31, ALOX5,
TTLL5, DENND3, SLC25A30, ZRANB2, DERL2, MYNN, UBXN2A, TMCO1, ARRB1, LYRM9, RSRP1, CBFA2T3, LRRC20, ZNF239, SMC1B, DHX29, TUBA4A, MRAS, RRP12, CTNNA2, ZDHHC3, CRK, PAOX, SUSD1, RBM33,
FBXL7, STAM, ATP11B, RNASEH2C, MAP3K7, ZNF263, UBL4A, TIMM21, SEMA3A, SLC25A17, WDR81, URGCP-MRPS24, FAM222A, RHBDD1, PEX3, GDF5, LMTK3, SERPINH1, PIGO, SETBP1, PNCK, NDUFA3, ACAD11, SLC35B4, ZNF169,
NAV2, ARFIP2, SDHC, CPNE3, EPB41L4B, SIM1, DPP3, VPS9D1, TM9SF2, CTBP1, ASIC2, MYL12B, PCLAF, ITM2C, SNX24, FGF13, ZNF420, KIZ, METTL23, SFXN1, SGSM2, NUB1, SYK, MRRF, RAB38,
PKNOX1, PJA2, PELO, ZNF283, KCNK1, CSNK2A2, EEA1, ATG4D, SOX8, CLK4, RCBTB1, PYM1, SERPINE2, DDX54, RBM48, SMYD3, MCEE, NTNG1, CDC42SE2, TSPYL1, PRORP, SH3D19, PYCR1, MAPK9, FAM133B,
KLF7, CHFR, ITGA7, GHRHR, ZNF791, MAPK6, GARRE1, SLC17A9, COPB2, CCDC28B, GPX3, ARMC5, JAM3, FBXL3, PPP1R7, ANKRD39, POLK, LRP1B, CHST2, TMCC3, LARP1, CEP97, BRCA2, NUSAP1, NFIC,
TBC1D16, NPHP4, FLYWCH2, ALG3, RASL10B, LIG4, PAFAH1B2, PTPA, ZFHX2, FHIP2B, NAV1, ATP13A2, RPL12, ZNF18, KAT14, N4BP2, CARNMT1, CTPS1, DHX58, TUBGCP2, MAP3K1, CTU2, ATXN7L2, BCKDHA, LMTK2,
SEC11C, WNT5B, SCAND1, PSMD1, ACAT2, TRBV20-1, INVS, BBS4, TM7SF2, LYST, CASTOR2, ZNF396, ATP1B2, TECR, SPTAN1, BEND3, PLSCR4, CNN3, EMX1, NDRG4, ANKRD23, MED29, MPND, SMAGP, DHX8,
HMX1, FXYD7, BCKDHB, CCDC178, OSBPL11, SH3RF3, FEZ1, SOX13, STK16, ING5, COL21A1, RABGGTB, CNOT1, PTRH1, RRBP1, BARHL1, POLE2, AXDND1, ADI1, NPTN, SNAP47, GOLM2, TXN2, LACTBL1, MICOS13,
HEBP1, ZNF282, CIBAR2, LETM2, LDHB, SYNRG, ELP6, LTBP1, COQ6, PLCB3, MAP3K6, NAPB, FAM163A, NOSIP, NFIA, SLC66A2, NDUFB2, MAEA, SLC9A6, PPP1R14C, REXO2, CIP2A, NIT2, TUBG1, CDK5R1,
HID1, KCTD1, CLEC16A, RNF126, PTGER3, ETV2, IPCEF1, PGCKA1, VCL, CUL2, UBALD1, GPR6, LRRC14, IFT140, GNA11, LIN9, CELF3, ZNF549, GVQW3, USP6NL, PTK6, PTPRH, ABI1, PEX2, NEO1,
OSBPL2, CA8, TOX2, DIPK1C, GLYATL1, PEMT, MIGA1, CGGBP1, NR2C1, CCT4, POLR2J, PRKAR2B, DDX56, ZNF251, SUPT5H, MARCHF10, GCHFR, ENDOV, TMLHE, FAR2, TSSK3, ARHGAP20, WDR5B, AAAS, ZNF318,
WASL, WDCP, ZMYM6, CARD10, SCUBE3, GRIFIN, ANKRD36B, PBX3, TEAD2, RUFY2, ZC3H10, AIRIM, NT5C2, ARPC4, MTRES1, TMEM80, ADAR, PTHLH, PARD3B, RPS19BP1, HMGCLL1, ZNF875, TAF5, ERAP1, KRT8,
AREG, NSFL1C, POLH, CCDC74A, SMIM7, ZNF518B, ENTPD7, CEP15, ZNF777, PDCD11, CDKL2, GNE, FAT1, BCL9, APTX, ATP6V1F, MATK, CDK5RAP1, ZNF449, PHGDH, CHURC1, ZNF616, NARS1, SPTSSB, ZNF696,
ALYREF, INO80B-WBP1, PTK2, TREX1, TOR1B, SYNDIG1, GANAB, RASSF2, FIRRM, RAB3A, EHBP1L1, UBL3, MRPL38, ADPRM, HMGN1, SIRT1, CCNE2, WAC, BRCA1, RPS11, SNTA1, CSK, POGZ, PDE6B, HNRNPL,
SFT2D2, UGDH, SEPTIN11, PGM2, ATP6V0C, WRAP53, AMDHD1, ZNF582, TCF12, SNRPD3, COMMD1, OSBPL5, RAD54B, KCNQ4, TSPAN5, NFKBIA, ZNF436, SCO1, MTMR2, POGLUT3, THAP2, FKBP7, ZFP90, CYP2J2, NAA40,
ST3GAL1, SPATA18, DACT1, HERPUD2, UFD1, AGAP3, PRIMA1, SEL1L, GOPC, HEXIM2, USP10, MAGI2, DZANK1, WIPI1, RUNDC3B, OLA1, SEZ6L2, TLCD4, IGFBP6, MYOM2, HDAC11, GDPGP1, PACSIN2, ORC5, CCAR1,
PYGO1, MPST, KLHDC9, TMEM208, DDX46, CHSY3, PFKM, KMT2E, PRICKLE1, ZNF623, SYBU, TNPO3, MTX2, KCNMA1, AXIN2, TAS1R3, ESRP2, SHROOM3, ZHX1-C8orf76, STK32C, DDX31, SLC31A1, TTYH2, EPHA6, NAF1,
CD55, ADAMTSL3, ATG16L1, METTL17, RAB6A, UROD, DHX32, PPHLN1, GFOD1, FAM216A, ORMDL2, C19orf38, INKA2, MCM7, CAPN1, ATOSA, FNIP1, SULT4A1, PAXX, RIC8B, PALMD, KHDC1, HELB, LRCH3, DGKK,
OCC1, CS, PIK3R4, USF1, ITGB3BP, TRIM65, SEMA4A, PCDH1, COA8, SYMPK, RASEF, BRME1, MTHFD2, PSTPIP1, NBPF12, ASAH1, PKIG, ELAVL1, NOC4L, RABL6, SLC8A3, FBXO33, SESTD1, B4GALNT3, NUP93,
SERTAD2, P2RX4, C8orf48, LZIC, SGSM1, MIER3, PGBD5, ELK1, GABARAP, PGM1, METTL15, GRSF1, MIOS, MLLT10, PRTFDC1, GRTP1, TMEM170A, TRIM16L, CA7, MPC2, CAND1, CYLD, PFDN5, SKP1, ARID1A,
SPTBN4, PLEKHA4, PGLS, DMAC2L, DSE, RER1, SYCP2L, RPRM, TMEM150C, TTC39C, NAB1, FRA10AC1, HMGN3, TACR2, MAGEE1, TSLIG3B, LTBP4, CDNF, OSTF1, ARMC12, SYCP2, DNAAF19, RAI1, SCLY, SF3B2,
DCAF1, STXBP4, ZNF382, DNM1L, SYNPO2, SPEF1, FHOD3, NKX2-1, CHMP1A, LHFPL4, FARP2, WDR26, TMEM25, CACFD1, CCNT1, RFX2, PDXK, ZNF423, SMC3, SLC22A23, ZNF48, CCDC126, PWWP3A, TIMM13, TINF2,
NDUFS6, GRP, ATP12A, EML2, C14orf93, HIGD2B, KATNB1, MRC2, PPP1R3E, IFT70B, SETD1B, TAPT1, GALNTL5, IRF4, RBM43, DGCR6L, IPO9, ZNF398, MSRB1, TMEM50B, ZNF706, ZBTB24, AGBL5, BTBD9, BOP1,
SETD6, ALG2, MEAF6, THYN1, ZNF385D, SMIM19, STK35, NVL, SHOX2, SERGEF, MGRN1, GRB14, GJC1, P4HB, NFXL1, POLE, PPP4R4, KAT2B, NFRKB, MMS19, TAB2, RRP1B, TXNDC11, TMEM263, TUBA1B,
FOXO6, BAZ1B, SLC4A7, RPS27A, GALNT2, POLD2, CARMIL3, PNKD, GRIA2, KCTD19, THEMIS2, ATRN, ARL10, MAGOHB, PRDX3, PLAU, MCAT, FREM1, NEXMIF, TRIM58, PRKAG1, BBS9, SIL1, NPAS3, MITD1,
ALX4, PLCB1, CENPI, MINDY2, DLX5, BICD2, ACOT7, TRAF5, CLP1, CBX3, MOK, PRKDC, GPS1, CDC25A, GAS2L1, TKT, IRS4, FBXW11, MX1, EPC1, MORN1, FAU, SLC25A37, WARS2, CEP55,
NES, PRKAR2A, ARHGEF25, PAQR4, ANAPC2, LRPAP1, ATP13A4, DDX41, KDM1B, TMEM120A, RPP25L, ZNF384, TOPORS, MSMO1, TARBP2, ABLIM2, VDAC2, PRKCSH, RDH13, HEATR6, NADK2, NREP, WDR89, ZNF521, HS3ST3A1,
HNRNPH1, GATA6, BANF1, LSM14B, GSTCD, HIPK3, TRAP1, FAM149A, DIXDC1, METTL3, HDHD5, HGH1, RAB11FIP4, GCNT2, ELMOD3, ACTN4, ATN1, CDH4, RPL7L1, NUDT10, PSMA5, MACROD1, DGKG, C3orf52, WBP11,
SCNN1G, DLGAP4, ALDH9A1, RIN3, CHUK, PPP3CB, WIPF2, C5orf46, MPDZ, SLC27A1, SEPTIN8, COBL, ATR, CDCA8, TMEM258, NDUFS1, JDP2, RPL41, SRCAP, RAG1, AP1AR, BTAF1, MAPK8IP2, RWDD1, ERP44,
RNF214, TM9SF1, CCPG1, ZNF688, GTPBP2, HOXA10, TTC23, CEACAM7, FBXO48, TMEM200B, ODAD2, MAP3K2, LRRC49, UBA6, BIRC6, LONRF2, RPS27L, CLPP, MCIDAS, PLCD1, U2AF1L4, VKORC1L1, OSBPL3, TRO, ADAM23,
CIAPIN1, TADA1, PEX5L, PDIA4, NME5, TMEM217, UGGT1, MAPKAPK3, KCNK10, BTBD7, TRIB3, KMO, SNED1, PFKL, FCSK, IL15RA, ALDH1A2, PA2G4, COQ8A, MASTL, APBB2, RPL24, IPPK, REX1BD, ARSG,
EI24, PELI3, NKD2, EIF1AD, DRAM2, C19orf48P, CCDC71, WWC1, NME9, URI1, RGS2, FHL1, MTTP, TMEM256-PLSCR3, RGL2, SOCS2, FAM20A, LITAF, LRRC8C, ZNF136, CACNA1C, PIP5K1C, GPHN, RPS25, ATAD3B,
C5orf52, DDX59, IWS1, DENND10, NAGLU, SSBP3, LHB, ARHGAP27, MGA, NPAS1, UQCC1, C11orf91, BRD10, SH3GL3, SUSD5, NCOA7, ZNF350, MYO15A, PSMB9, STARD10, UCKL1, PLCG2, CETN2, ZFP91, PCNX1,
EHD4, AKAP12, HSPA1A, F3, PPP4R1, TRAK2, MINK1, RPS3, CCDC51, NFE2, LEPROT, MNX1, KCNK6, TATDN2, ENOPH1, RBPMS, SLC25A33, IFT172, MXD3, CCDC167, METAP1D, GLUD1, CCDC7, TMEM51, CLTB,
TEN1, CSTF2, OCEL1, SGPP1, RSBN1, ISG20, RNF207, FAM131B, SLC25A1, PRR5L, COPG1, HERC5, RHOC, LRRC47, MYLIP, XKR6, RPS14, NMNAT1, KLHL2, CCDC34, ATP6V0B, CITED1, SWT1, TXNL1, FOXA1,
ARMC2, TSNARE1, NELFA, RYR2, SRSF6, XRCC5, POU2F2, ZNF530, KLC1, HMX2, COQ5, PCSK7, TSC22D2, SP2, SYNE1, DNAI4, CKAP2L, CACNA2D4, PHC2, SUMO2, WNT7A, PCBP1, CDC42SE1, ZNF593, ADAMTSL4,
SLC40A1, CARMIL2, DERL1, BBX, NDUFA2, MFGE8, HSF2BP, TMEM179, PSMG2, ZNF536, DOCK6, GPX8, DCTD, SENP6, PPP1CB, AQP10, PALM2AKAP2, CYBA, PHYKPL, CBFB, SMG6, BNIP3L, UQCR11, STN1, ODC1,
ARHGAP32, IER3, LPIN3, TSNAX, LYPLA2, ZNF81, ME2, FEN1, PPP1R1B, SCCPDH, RYR3, FIS1, CASP8, DYM, B3GNT2, BRCC3, APOBEC3G, ARL16, DAPK2, ELP5, ERVK3-1, ITGAE, METAP1, PDCL, ADORA2A,
SERPINA12, SIX4, KANSL1L, LPXN, ARL6IP4, SOAT1, SRRM3, EMP3, ITFG1, PEPD, CRHR1, THRB, THAP12, GAS7, NUP50, ELAVL2, ATP5MC1, ZNF564, BMPR1A, LRP3, SLC9A5, CENPM, ACAD8, CAPZA2, BCAM,
STK11, UPK3BL1, HNRNPUL2-BSCL2, TRPA1, FOXF1, STMN3, RUMY2, VEGFA, TTLL7, NOXO1, SLC12A7, HS6ST1, TULP4, GPSM2, RASA1, ANKZF1, PNPO, NMT1, EVI5, COMT, DOCK4, HBA1, IRF5, DPM2, SPRYD3,
MAP6D1, GNAO1, ZFHX3, CTDP1, ZNF524, ODF2, SNAPIN, TMEM9B, ARHGAP4, TNFAIP8, ELAPOR2, SNX31, LRIG3, HDAC10, POLE4, G3BP1, YY1AP1, DMXL2, ZDHHC23, PARS2, EAF2, SPRING, LRRC41, PPP1R37, CCT6B,
CEP164, CFAP161, NIT1, ITSN1, AKAP11, MEX3B, ATP11A, CFAP74, TMEM38A, MORF4L1, TBX20, EFL1, TMPPE, CROT, CA5B, PHKB, FAM227B, MAP3K12, CRACDL, SDHB, CD6, WASHC2A, SLC35E1, LMO4, PHLDB1,
ANLN, ATP5PF, KIAA1191, ST13, PPP3CA, CYB5R4, NDUFA10, SERPINI1, SMIM12, BTN3A1, UBB, RPS5, ZNF667, DNER, SLC24A3, ZNF703, ZNF587B, RASA3, RNF145, PIK3CD, SEC22C, FKBP5, TMEM186, XRCC4, ANKRD27,
RNF19B, ATG9A, CENPK, SKIDA1, SLC30A3, RTCA, CBX2, OXLD1, MLLT6, HCRTR1, ABCG1, SP6, CHMP4B, MYADM, PPP1R10, CREBRF, RTN2, SRRM2, CMTM5, LHFPL5, CDK1, CLTCL1, SMG5, NCALD, TMUB1,
POLR2F, LURAP1, PCSK1, SNRPA, CCDC39, CALM3, TIAL1, GRAMD1A, TMEM132E, CLCN7, SNRPD2, ZNF592, RASD1, EPHA2, EP400P1, TP53BP1, ZMYND11, EMC9, EPB41L1, HHIP, TMED1, CMC4, CTDSP1, RAPH1, DNAJA3,
DTWD1, ZBTB18, CEBPA, MEIOC, CDK6, NAP1L4, XPO6, ISL2, ELK4, CBFA2T2, NUTF2, ABHD6, INCA1, MTA3, RD3, PDLIM1, GDI1, TMEM69, MAMLD1, TIMM44, SLC52A2, HECTD2, TENT4A, SLCO5A1, PPIL6,
SLC12A9, MSH5, FBF1, ZNF615, GLB1L, ATXN2L, ATP6V1C2, CCSAP, LPO, TANGO2, ZNF404, RNF10, ZDHHC18, PVR, DENND5A, NUFIP1, LIPT2, LCP1, CMSS1, TMEM18, RBIS, CDC5L, TMEM179B, CNKSR3, RPS6KB2,
ITPA, TTF1, HEY2, GBF1, PSD2, ADISSP, MPP2, SP8, ETV6, CCDC127, AGFG2, CALCR, STK38L, ELP1, KIAA1328, RIBC1, KCTD6, TTC12, KLHL36, VPS50, TCF4, TP53BP2, PPIL3, NUP205, ADCY1,
CTR9, UBTD2, RAD17, NPC2, ADGRG1, CYP4V2, CBLL1, NHLRC2, BEND5, KCTD12, FLCN, MALT1, KIF18B, CFAP99, ADAP2, FAM114A1, SLC38A10, FAM50A, ZNF689, RAB5B, SSH1, KIAA0040, ANXA5, BCL2L1, HTR7,
C1QBP, NPRL3, EMC3, SLC35G2, TFCP2, XPNPEP1, FAF1, FAM24B, GALNT10, ZNF487, DPH6, NOP53, DYRK1A, THOC1, FBXO31, ACAN, ZNF594, ZNF610, SLC35A3, PLXNA4, SFXN2, CIPC, RABGAP1L, CENPL, TMTC2,
BAHD1, ITPRIP, TRPC4AP, SUN2, TFPI2, ZNF506, SPATA13, UBE2F, NBEA, ARL6IP5, LCA5L, DHX15, NPC1, RAB3IL1, TPK1, MAP3K20, ZBTB20, KLHL42, FAM241B, ITGA2, CARD19, LRRC8D, B4GALT6, ARSB, LRRC7,
GPR12, ACCS, RMND5B, CACTIN, USP27X, THNSL2, RAB14, CIRBP, C19orf12, UBFD1, RRM1, MGMT, MTG2, ZDHHC21, AGBL3, KATNIP, ADARB2, PRR14, TBPL1, PDGFRA, COQ10B, PCCA, CPT1A, KMT5C, SMPD4,
CSNK1G2, MFN1, SNAPC2, RIBC2, TBC1D9, RELN, SNN, ATP2B1, AP3M1, PRKCI, ZNF552, CBLN3, SCG2, LRRTM1, MPC1, HSPA4L, BCL2, PCMTD1, POLR2I, DNTTIP2, ABITRAM, ZC3H3, ZFP69, PPP1R3F, NOS3,
SEC16A, GXYLT2, SLC16A6, UTP6, KGD4, HECW2, RNF20, CNDP2, GNB5, ORC4, TAF4, TMEM42, ZC3H7A, COLGALT2, RGS12, PRRC2B, TMEM120B, CDK2AP2, AADAT, H2BC4, ZNF860, BLMH, RGP1, IL12A, LSM14A,
VCF1, TMEM184B, IRGQ, ERLEC1, HSP90AA1, RNPS1, ZNF74, HAUS8, FST, STARD3, ANKRD13B, ZYX, PSMA6, ZNF646, DNMBP, NECTIN2, WWOX, ASPHD1, RBMS3, EIF3J, POPDC3, LMNTD2, DFFA, IMP3, CTNND2,
LRRC8B, SBNO1, ZBTB16, LAPTM4A, EHMT2, CECR2, SALL2, RASGEF1B, KDM3A, ABHD16A, PPP2R3A, SHISA7, RELL2, MYO1C, FLYWCH1, GPR68, METTL18, CCDC57, CENPS, EPS8, ABCC4, TUBB6, C5orf34, HELZ2, CHD7,
SLC35A4, SLC28A1, DEDD2, CLMB, LYPD6, CHLSN, GLA, GXYLT1, THUMPD2, CYP51A1, A1BG, SMAD6, PPIL1, UBE2I, NEGR1, ADK, CSNK1A1, MED26, SCML1, COG1, SHANK2, SPACA5, PHF7, RBM4, CTDNEP1,
CDC42EP1, PGM2L1, ABCC1, CABIN1, NALF2, NUCB1, MEF2D, DKKL1, MARCHF6, SEC61B, ZNF782, CCSER2, PABPC1, TENT5C, UQCC3, CPAMD8, RCN1, SH3BGR, SLC4A2, ANO10, WBP1L, IQGAP1, SETD4, TRIM28, NEDD4L,
GTSE1, TUT1, FANCI, RFX6, GATA3, RPS21, ASTN2, C2orf42, ZNF189, ZNF181, LMNTD1, PIGL, ETS1, GLDN, MCMBP, AMMECR1L, PALS1, ESPN, PABPC4, MSRA, ATF1, CBX4, SLC25A10, ST6GALNAC6, CYTH2
